GlyGen Glycosylated Proteins
Organism: Homo sapiens
Source: Harmonizome
Proteins glycosylated by saccharide ligands from glycosylation site citations

## G15064OQ
Genes: IGHM

## G98366ZJ
Genes: CGA, FSHB, ITGA5, ITGB1

## G36357CE
Genes: SOHLH2

## G46842SD
Genes: LYVE1, UMOD

## G46626CC
Genes: SELL

## G44490NG
Genes: EGFR

## G77561JZ
Genes: KLK3

## G88555GL
Genes: ORM2

## G70696MD
Genes: MMP1

## G74239ZQ
Genes: HGF, NAGA, PLAT

## G29651HS
Genes: ACE2, EPG5, IGHM, PPP6R3, TCF4, TIGD6

## G80678MA
Genes: CGA

## G50006QM
Genes: PIGR

## G16774YZ
Genes: GP1BA, UMOD

## G69500TM
Genes: CSN3

## G64931FF
Genes: MUC2

## G61334IA
Genes: CELA3B, NAGA, PSAP

## G40245CP
Genes: KLK3

## G60734PM
Genes: MMP9

## G97832IV
Genes: PLAT

## G33671BL
Genes: PAEP

## G49447IS
Genes: APOB, ARSA

## G78890OB
Genes: CGA, CGB3

## G19469VZ
Genes: UMOD

## G09285QR
Genes: UMOD

## G45498YC
Genes: CD4

## G47007PV
Genes: UMOD

## G71066WE
Genes: ICAM3

## G44306ED
Genes: APOB

## G20698EO
Genes: FN1

